ceramide 1-phosphate transport (GO:1902389)
Homo sapiens, miEAA, GO Annotations indirect mature

microRNAs (4):
- hsa-miR-92a-3p
- hsa-miR-92b-3p
- hsa-let-7b-5p
- hsa-miR-32-5p
